PNCK IDG kinase ARCHS4 coexpression
Homo sapiens, Enrichr library ARCHS4 IDG Coexp

Set type: genes whose expression correlates most with the named gene across public RNA-seq samples
Resource: http://amp.pharm.mssm.edu/archs4

Genes (299):
KIF3C, PNMA8B, TMEM151B, B4GALNT4, B4GAT1, BSN, NDRG2, KBTBD11, SNPH, GPRC5B, SPRYD3, ADCY1, CHD5, CAMKK1, SLC12A5, BMERB1, CACNG3, SHANK1, NCDN, STX1B, RAPGEF4, AGAP2, PTPN5, CAMK2A, RASGRF1,
GABRA1, SV2B, PIP4K2B, PACSIN1, MAPRE3, NSG2, SHISA7, PTGDS, SYN1, NGEF, GPR162, FBXO2, LRTM2, LYNX1, EPB41L1, MAPK8IP2, ADAM11, FAIM2, CALM3, COXFA4L2, RUNDC3A, ARHGDIG, HCN2, AIFM3, SNCB,
ABR, PSD, PHF24, GAS7, PDXP, MAPK8IP3, TTBK1, KIF1A, PCDHGC5, GOLGA7B, CA11, CHN1, UNC5A, CERS1, GABBR1, MGAT3, SMIM43, DOCK3, ADORA1, PIP5K1C, KCNT1, NRGN, PNMA8A, DNAJC6, SNAP91,
IGSF8, LGI3, NPTXR, DNAJB2, CLIP3, ATP1B2, RPH3A, GABRD, REEP2, TSPYL4, KIF5A, APLP1, ENO2, IDS, GDI1, SMIM10L2A, PRKAR1B, VXN, HPCA, RAB11FIP4, RIMS3, SEPTIN4, LY6H, GABBR2, ASPHD1,
KCNH3, NDRG4, RNF208, KLC2, TAFA5, SPTBN4, HPCAL4, ZNF365, ATP2B2, CCK, MTURN, ATP6V0A1, YWHAH, HSPA12A, PDE2A, HRH3, SEZ6L2, PHYHIP, GNAO1, KIAA0513, MAPK8IP1, PDZD4, TMEM179, RUSC2, DIRAS1,
ATP1A3, JPH3, SYT1, ITPKA, CTNND2, CALM1, DRP2, SAMD14, CADM3, KCNS1, CTIF, SLC17A7, CASKIN1, SCN1B, ARNT2, PPP2R2C, TEF, FAM131B, CRTC1, SLC22A17, CPNE6, CADM4, PNMA3, PALM, TMEM59L,
YWHAG, CTXN1, TPPP, CDK18, MT3, MAP1A, PITPNM3, NGB, SV2A, GALNT17, UNC13A, SLC6A17, IQSEC3, DIRAS2, RTN1, PRKCZ, PAQR6, CABP1, SLC6A8, KIFC2, ASPNAT, SYT11, SLC8A2, APBA2, SLC25A22,
ATP9A, KCNJ9, SOHLH1, PLEKHB1, SCN2B, PRKCG, NYAP1, SCAMP5, SHC3, KCNA2, B3GAT1, NAPB, SH3GL2, SNAP25, LGI4, SYNGR1, ATP6V0E2, ABCA2, IQSEC2, SPTAN1, HABP4, RAB3A, PPFIA3, MPPED1, FBXO44,
CDH22, TCEAL6, LMTK3, PI4KA, SLC25A23, TSPAN7, MCF2L, CDK5R2, TOLLIP, PRRT2, NCS1, ABHD8, CPLX1, SEPTIN8, RBFOX1, ARHGEF25, AC255361.1, STXBP1, ATP6V1G2, LMTK1, OLFM1, ADGRB2, FAM219A, CNTNAP1, RAP1GAP,
CLSTN1, CEND1, DLGAP3, SLC6A7, CAMKK2, SRCIN1, STMN3, CHRM1, SYNGR3, KCNJ4, GRIN1, CLSTN3, MGAT5B, CHST1, STX1A, HAPLN4, SYP, LRRC4B, KNDC1, PPFIA4, RAB6B, PCSK1N, ARHGEF4, DLG4, TMEM130,
DLGAP1, TMEM178A, SYN2, PRRT1, DNM1, SLC17A3, RIMS4, BRSK2, CAMK2B, VAMP2, SPARCL1, TOM1L2, DUSP8, SEPTIN3, VSNL1, SCN3B, TMEM151A, ASTN1, APBB1, KLC1, ATP2B3, OPCML, KCNQ2, SULT4A1, CELF3,
PIANP, KCNC2, CALY, ANKRD24, ADGRL1, FAM163B, RTN3, RP5-1187M17.10, AK5, SEPTIN5, FBXO41, TMOD2, NRXN2, TUBB4A, CAMK2N1, CACNG7, CPLX2, DDN, MAPT, JPH4, MAP3K10, THRA, AGAP3, APBA1
